Organism: Drosophila melanogaster
Source: FlyBase phenotype annotations (phenotypic class, or the anatomical structure affected)
Aspect: phenotypic class

Genes whose perturbation gives this phenotype (91):
- Act88F (Actin 88F): Act88F<M306L> PMID:32415060; Act88F<V339I> PMID:1909335; Act88F<E334K> PMID:1909335; 5 more
- Actn (alpha actinin): Actn<CC01961> PMID:23606669; Actn<8> PMID:27783625
- Adar (Adenosine deaminase acting on RNA): Adar<1F1> (recessive) PMID:10966106; Adar<2B3> (recessive) PMID:10966106; Adar<1G3> (recessive) PMID:10966106; 10 more
- cac (cacophony): cac<S> PMID:25159538; cac<NT27> PMID:25159538
- Cam (Calmodulin): Cam<3c1> PMID:9725845; Cam<n339> PMID:9725845
- Camta (Calmodulin-binding transcription activator): Camta<cro> (male) PMID:7772376
- Cf2 (Chorion factor 2): Cf2<KG08941> PMID:18448314
- Chchd2 (Coiled-coil-helix-coiled-coil-helix domain containing 2): Chchd2<null> PMID:31799427
- Chrac-14 (Chromatin accessibility complex 14kD protein): Chrac-14<KG01051> PMID:24703848
- cpo (couch potato): cpo<1> PMID:1644278; cpo<2> PMID:1644278; cpo<v3> PMID:1644278
- DCX-EMAP (Doublecortin-domain-containing echinoderm-microtubule-associated protein): DCX-EMAP<f02655> (recessive) PMID:20975667
- Dsp1 (Dorsal switch protein 1): Dsp1<1> (recessive) PMID:9883584
- eas (easily shocked): eas<1> PMID:25159538
- ebo (ellipsoid body open): ebo<1041> PMID:7965387; ebo<678> PMID:7965387; ebo<ebo-KS263> PMID:7965387
- EndoGI (Endonuclease G inhibitor): EndoGI<cwk> PMID:21055464
- fbl (fumble): fbl<1> PMID:18407920
- FIG4 (FIG4 phosphoinositide 5-phosphatase): FIG4<Δ1> (progressive) PMID:26662798
- fldB: fldB<R7A> (recessive); fldB<J38> (recessive)
- fliI (flightless I): fliI<1> PMID:17248760
- FoxP (Forkhead box P): FoxP<c03619> PMID:24964149; FoxP<f03746> PMID:24964149; FoxP<del> (recessive) PMID:30753188
- Glys (Glycogen synthase): Glys<8> (adult stage) PMID:30918052
- Gyf (Gigyf): Gyf<MI00455> (recessive) PMID:26086452
- Hk (Hyperkinetic): Hk<1> PMID:25159538; Hk<IE18> PMID:25159538
- how (held out wings): how<1A122> (recessive, somatic clone) PMID:9344542
- Hsp60C (Heat shock protein 60C): Hsp60C<1> PMID:16385159
- hypoC (hypoactive C): hypoC<1> PMID:17248760
- hys (hyperswirl): hys<1> PMID:15229323
- ifm(2)RU3: ifm(2)RU3<1> (recessive) PMID:10471711
- ifm(2)RU4: ifm(2)RU4<1> (recessive) PMID:10471711
- ifm(2)RU486: ifm(2)RU486<RU486>
- ifm(2)RU5: ifm(2)RU5<1> (recessive) PMID:10471711
- ifm(2)RU536: ifm(2)RU536<RU536>
- ifm(2)RU6: ifm(2)RU6<1> (recessive) PMID:10471711
- ifm(2)RU664: ifm(2)RU664<RU664>
- ifm(2)RU7: ifm(2)RU7<1> (recessive) PMID:10471711
- ifm(2)RU8: ifm(2)RU8<1> (recessive) PMID:10471711
- jus (julius seizure): jus<iso7.8> PMID:25159538
- kat-60L1 (katanin p60-like 1): kat-60L1<BE6> PMID:33263729; kat-60L1<c01236> PMID:33263729
- Lam (Lamin): Lam<P>
- Lasp (lasp): Lasp<1> (progressive) PMID:25113030
- lms (lateral muscles scarcer): lms<S119> (recessive) PMID:21179520; lms<S95> (recessive) PMID:21179520
- Mhc (Myosin heavy chain): Mhc<D45> (dominant) PMID:10085296; Mhc<7> (dominant) PMID:11134077; Mhc<D41> (dominant) PMID:10085296; 10 more
- mir-124 (mir-124 stem loop): mir-124<KO> PMID:25169673
- Mp (Multiplexin): Mp<f07253> (progressive) PMID:23454281
- mt:ND2 (mitochondrial NADH-ubiquinone oxidoreductase chain 2): mt:ND2<del1> PMID:25085991
- myd (mayday): myd<3PM71> (dominant, progressive) PMID:33667157
- Nab2 (Nuclear polyadenosine RNA-binding 2): Nab2<ex3> PMID:21734151
- P37 (P37): P37<1>
- park (parkin): park<25> PMID:25412178; park<25> PMID:23933751; park<25> PMID:18230723; 2 more
- Pex16 (Peroxin 16): Pex16<1> (recessive) PMID:21826223
- Pink1 (PTEN-induced putative kinase 1): Pink1<B9> (recessive) PMID:24244323; Pink1<B9> (recessive) PMID:19684592; Pink1<B9> PMID:23637640; 13 more
- Pkn (Protein kinase N): Pkn<k06808> PMID:24531729; Pkn<rG232> PMID:24531729; Pkn<k11209> PMID:24531729
- porin (porin): porin<A2> PMID:20949033
- Poxn (Pox neuro): Poxn<ΔM22-B5> PMID:12421707
- Ppat-Dpck (Bifunctional Phosphopantetheine adenylyltransferase - Dephospho-CoA kinase): Ppat-Dpck<43> PMID:18407920
- Ppcs (Phosphopantothenoylcysteine synthetase): Ppcs<1> PMID:18407920
- Prm (Paramyosin): Prm<S-A3.cLa> PMID:16020538; Prm<S-A4.cLa> PMID:16020538; Prm<S18A.cLa> PMID:16020538
- pum (pumilio): pum<bem> PMID:8592271
- qvr (quiver): qvr<1> PMID:25159538; qvr<EY04063> PMID:25159538
- Rala (Ras-like protein A): Rala<EE1> (male) PMID:28195208
- rde (reduced eye): rde<1>
- rsd (raised): rsd<1> PMID:10653697
- scat (scattered): scat<Δ312> (female, progressive) PMID:34712272; scat<Δ244> (female, progressive) PMID:34712272
- sesA (stress-sensitive A): sesA<1>
- Sh (Shaker): Sh<16> PMID:25159538; Sh<21> PMID:25159538
- sha (shavenoid): sha<1>
- shakA (shaking A): shakA<1> (heat sensitive)
- shakB (shaking B): shakB<1>; shakB<2>; shakB<2> PMID:11810637
- Sk2 (Sphingosine kinase 2): Sk2<KG05894> PMID:14722126
- slo (slowpoke): slo<4> (recessive) PMID:10751451; slo<1> (recessive) PMID:10751451; slo<4> PMID:25967280; 4 more
- slow (slowdown): slow<1> PMID:20110313
- Smn (survival motor neuron): Smn<E2> PMID:17353360
- Sod1 (Superoxide dismutase 1): Sod1<n1> (progressive) PMID:34876473
- sol (small optic lobes): sol<1078> PMID:1714593
- spas (spastin): spas<10-12> PMID:15562320; spas<17-7> PMID:15562320
- Spg7 (Paraplegin): Spg7<del> (progressive) PMID:29467464
- Srpk79D (Serine-arginine protein kinase at 79D): Srpk79D<P1> (recessive) PMID:19851455; Srpk79D<VN100> (recessive) PMID:19851455
- stmA (stambha A): stmA<p1> PMID:11910128; stmA<p4> PMID:11910128; stmA<1> PMID:11910128
- stv (starvin): stv<1> (dominant) PMID:20060297
- t (tan): t<6>
- Taz (Tafazzin): Taz<Δ883> PMID:29405656
- Tbh (Tyramine beta hydroxylase): Tbh<nM18> PMID:17928454
- Tm2 (Tropomyosin 2): Tm2<D53> (dominant) PMID:11359941
- tmod (tropomodulin): tmod<hs.PDL> (heat sensitive) PMID:11739412
- tw (twisted): tw<unspecified> PMID:20644630
- tx (taxi): tx<ju-1> (adult stage, recessive) PMID:35597528; tx<KO-mCherry> (adult stage, recessive) PMID:35597528; tx<1> (adult stage, recessive) PMID:35597528
- Ubc87F (Ubiquitin conjugating enzyme 87F): Ubc87F<AT76-83A> (dominant)
- unc-4 (unc-4): unc-4<null> (somatic clone) PMID:32216875
- up (upheld): up<CD70> PMID:32024695
- vacu (vacuous): vacu<ND12> PMID:12136022
- Ythdc1 (YTH domain containing 1): Ythdc1<NP2> PMID:28675155

Further genes annotated to more specific terms (101):
- air (aircraft)
- Amph (Amphiphysin)
- ap (apterous)
- AP-2alpha (Adaptor Protein complex 2, alpha subunit)
- ari-1 (ariadne 1)
- Atg17 (Autophagy-related 17)
- bdg (bedraggled)
- betaTub60D (beta-Tubulin at 60D)
- br (broad)
- bru1 (bruno 1)
- bul (bulge)
- Bx (Beadex)
- CanB2 (Calcineurin B2)
- CG10948 (uncharacterized protein)
- CG32121 (uncharacterized protein)
- clu (clueless)
- Cyp303a1 (Cytochrome P450 303a1)
- DAAM (Dishevelled Associated Activator of Morphogenesis)
- Dbx (Dbx)
- DCTN1-p150 (Dynactin 1, p150 subunit)
- dlg1 (discs large 1)
- dx (deltex)
- eg (eagle)
- elav
- ewg (erect wing)
- eys (eyes shut)
- Flacc (Fl(2)d-associated complex component)
- fldA
- fli-385 (flightless 385)
- fliC (flightless C)
- fliD (flightless D)
- fliE (flightless E)
- fliF (flightless F)
- fliG (flightless G)
- fliK (flightless K)
- fliN (flightless N)
- fln (flightin)
- Flutter (Flutter)
- flw (flapwing)
- form3 (formin 3)
- ftl2 (flightless-2nd)
- gnd (grounded)
- Gorab (Golgin, RAB6 interacting)
- Gpdh1 (Glycerol-3-phosphate dehydrogenase 1)
- Gpo1 (Glycerophosphate oxidase 1)
- grunt
- H (Hairless)
- hid (head involution defective)
- hig (hikaru genki)
- HtrA2 (HTRA2-related serine protease)
- ifm(2)RS1
- ifm(2)RS2
- ifm(2)RS3
- ifm(2)RS4
- ifm(2)RS5
- ifm(2)RS6
- ISO-Q (ISO-Q)
- KA16-II (KA16-II)
- klar (klarsicht)
- l(3)Lak (lethal(3)Laker)
- l(3)neo38 (lethal (3) neo38)
- MAN1 (MAN1)
- Mettl14 (Methyltransferase like 14)
- mib2 (mind bomb 2)
- Mical (Molecule interacting with CasL)
- mir-34 (mir-34 stem loop)
- Mlc2 (Myosin light chain 2)
- Mpe (Monoplane)
- Msp300 (Muscle-specific protein 300 kDa)
- mys (myospheroid)
- N (Notch)
- Neto (Neuropilin and tolloid-like)
- nolo (no long nerve cord)
- Obsc (Obscurin)
- Oli (Olig family)
- Orai (orai)
- pigs (pickled eggs)
- Pkcdelta (Protein kinase C delta)
- PRL-1 (PRL-1 phosphatase)
- qless (qless)
- Rab5 (Rab5)
- rho (rhomboid)
- Sema2a (Semaphorin 2a)
- sls (sallimus)
- Sply (Sphingosine-1-phosphate lyase)
- sr (stripe)
- ss (spineless)
- stj (straightjacket)
- Su(var)3-3 (Suppressor of variegation 3-3)
- Syt1 (Synaptotagmin 1)
- tn (thin)
- TpnC4 (Troponin C isoform 4)
- Tret1-2 (Trehalose transporter 1-2)
- tsh (teashirt)
- tutl (turtle)
- twf (twinfilin)
- vg (vestigial)
- vtw (vertical wings)
- Wnt2 (Wnt oncogene analog 2)
- wupA (wings up A)
- Zasp67 (Z band alternatively spliced PDZ-motif protein 67)

Phenotype: abnormal flight
Phenotype that is any abnormality in flight (GO:0060361). 'flight' is defined as: 'Self-propelled movement of an organism from one location to another through the air, usually by means of active wing movement.'
Identifier: FBcv:0000417
Synonyms: flight defective
Parent terms: is a phenotype
Child terms with annotated genes: flightless (126)
